Organism: Danio rerio
Source: Alliance of Genome Resources disease annotations
Evidence codes: IEA electronic annotation; TAS traceable author statement

Associated genes (1):
- sh3pxd2b (SH3 and PX domains 2B): implicated, TAS (zf3422) PMID:33234702 | implicated via orthology, IEA based on SH3PXD2B (Hsa), Sh3pxd2b (Mmu)

Disease: Frank-Ter Haar syndrome
An otopalatodigital syndrome spectrum disorder characterized by megalocornea, multiple skeletal anomalies, characteristic facial dysmorphism (wide fontanels, prominent forehead, hypertelorism, prominent eyes, full cheeks, and micrognathia) and developmental delay that has material basis in homozygous or compound heterozygous mutation in the SH3PXD2B gene on chromosome 5q35.1.
Identifier: DOID:0111789
Synonyms: BORRONE DERMATOCARDIOSKELETAL SYNDROME; Borrone Di Rocco Crovato Syndrome; FTHS; megalocornea, multiple skeletal anomalies, and developmental delay; Melnick-Needles syndrome, autosomal recessive; SH3PXD2B-RELATED CONDITION
Parent terms: is a autosomal recessive disease; is a otopalatodigital syndrome spectrum disorder; is a congenital heart disease; is a syndrome; is a skin disease; is a arthropathy; is a Developmental Disabilities; is a mitral valve prolapse
